GO term: anterograde dendritic transport
Species: Drosophila melanogaster
Database: Gene Ontology annotations
Description: The directed movement of organelles or molecules along microtubules from the cell body toward the postsynapse in dendrites.
Identifier: GO:0098937
Parent terms: is a dendritic transport
Child terms with annotated genes: anterograde dendritic transport of messenger ribonucleoprotein complex (1); anterograde dendritic transport of neurotransmitter receptor complex (2)
Aspect: biological process
Evidence codes: IMP mutant phenotype

Genes annotated directly (1):
- Khc (Kinesin heavy chain): involved in, IMP PMID:21880894

Further genes annotated to more specific terms (2):
Kif3C, stau
